microRNA set: FXN
Species: Homo sapiens
Database: miEAA, NPInter mature

microRNAs (2):
hsa-miR-100-5p, hsa-miR-641
